GO term: ADP-ribosylglutamate-[protein] hydrolase activity
Species: Xenopus tropicalis
Database: Gene Ontology annotations
Description: Catalysis of the reaction: 5-O-(ADP-D-ribosyl)-L-glutamyl-[protein] + H2O = L-glutamyl-[protein] + ADP-D-ribose + H+.
Identifier: GO:0140293
Synonyms: ADP-ribosylglutamate hydrolase activity
Parent terms: is a hydrolase activity, hydrolyzing N-glycosyl compounds; is a catalytic activity, acting on a protein
Aspect: molecular function
Evidence codes: IBA biological aspect of ancestor

Genes annotated directly (2):
- macrod1 (MACRO domain containing 1): enables, IBA
- macrod2 (MACRO domain containing 2): enables, IBA
